Organism: Canis lupus familiaris
Source: Gene Ontology annotations
Aspect: cellular component
Evidence codes: IBA biological aspect of ancestor; IEA electronic annotation

Genes annotated directly (1):
- ISY1 (ISY1 spliceosome associated protein): part of, IBA

Genes annotated directly: part of, IEA (18):
AQR, BCAS2, CASC3, CDC5L, CRNKL1, CWC22, DHX8, EFTUD2, EIF4A3, PLRG1, PRKRIP1, PRPF8, RBM22, RBM8A, SLU7, SNRNP40, SNRPB, XAB2

Further genes annotated to more specific terms (1):
PRPF18

GO term: post-spliceosomal complex
A spliceosomal complex that is formed following the second splicing event and contains the spliced product, the excised intron, and three snRNPs, including U5.
Identifier: GO:0071020
Parent terms: is a spliceosomal complex
Child terms with annotated genes: U2-type post-spliceosomal complex (1)
